GO term: negative regulation of astrocyte differentiation
Species: Canis lupus familiaris
Database: Gene Ontology annotations
Description: Any process that stops, prevents, or reduces the frequency, rate or extent of astrocyte differentiation.
Identifier: GO:0048712
Synonyms: down regulation of astrocyte differentiation; down-regulation of astrocyte differentiation; downregulation of astrocyte differentiation
Parent terms: is a negative regulation of glial cell differentiation; is a regulation of astrocyte differentiation
Regulates: negatively regulates astrocyte differentiation
Child terms with annotated genes: negative regulation of astrocyte activation (1)
Aspect: biological process
Evidence codes: IEA electronic annotation

Genes annotated directly (3):
- F2 (coagulation factor II, thrombin): involved in, IEA
- HES5 (hes family bHLH transcription factor 5): involved in, IEA
- NOG (noggin): involved in, IEA

Further genes annotated to more specific terms (1):
NR1D1
